Transcription factor: HHEX (hematopoietically expressed homeobox)
Species: Homo sapiens
Database: ChEA3 tissue library, lung
Content: genes co-expressed with the factor in samples of this tissue

Co-expressed genes (300):
HGD SMOX DMTN HTATIP2 SPX TALDO1 TST RAB11A WBP2 CLU RAB32 BMP6 HEXIM2 YIF1B GNG11 SCGB1C1 TM6SF1 TDP2 DDX11L2 SCGB1C2 ESAM MICU1 LAMTOR1 PCP2 P2RX1
FRMD3 SNCA ALOX12 NAT8B CABP5 MYZAP LY6G6D CLEC1B TMEM91 TRBV7-5 PTCRA PIP4P2 NT5M SNN TREML1 CLCN4 GP1BA SLC18A2 GGTA1P TSPAN33 ARHGAP6 FKBP1B GP6 TM2D2 DAMA-236L13.19
LY6G6F TMEM185A PGRMC1 DYTN TOLLIP GP9 TSPAN18 HBQ1 GATA1 CMTM5 GMPR SLC35D2 NFE2 INKA1 RP11-142C4.5 CALM3 TRPC2 MOB2 ACRBP CPNE5 RP11-578F21.9 RAB4A DDX11L9 CAVIN2 CCNY
ITGA2B PTP4A2P2 TMEM140 LEPROT RP11-1180F24.1 MFSD1 LYPLAL1 MIR1199 RGS6 CTDSPL PPP1R14A GRB14 MPP1 UXS1 MTPN CCPG1 SELP RAB37 SNX3 PCNP MPIG6B PPBPP2 MACIR NAP1L1 AC007906.1
GFI1B ABHD4 PPBP FAXDC2 PARVB ANKRD55 CFAP161 ATE1 SEPTIN5 CDH20 GAS2 MARCHF2 CCDC92 TAL1 BRK1 NIPSNAP3B SRC NXF3 HTATSF1P2 PGD NCOA4 RP11-798K23.5 TDRP BPIFB3 VN1R110P
TXNL4B IKBKG LOXHD1 DDX11L10 PCGF5 LIMS1 CRELD1 SCN1B ATL1 CAMTA1 PF4 NRGN HIGD1A CRAT RGS10 RP11-550F7.1 SLFN14 GLYATL1P2 RUFY1 CETP MLC1 MYCT1 LGALS12 XPNPEP1 TRAPPC1
SEPTIN4 CMTM2 XK GSTA6P H1-6 PTPN12 TRBV7-4 NMNAT3 PRKAR1B GUCY1B1 PVALB AQP10 CXCR2P1 RGS18 TUBA8 DCLRE1A LAMP5 GLA ST3GAL3 SPDYC RDH11 MFSD2B SH3BGRL NUTF2 CRYL1
BANK1 MINDY1 PLEKHA8P1 SMIM5 KIF28P UGT2B28 NCBP2L NAPA DGKG SLC51B ARHGAP18 METTL21EP ANO6 PADI4 P2RY12 MAP3K7CL HEMGN M1AP BCO1 F7 AKAP19 TP53TG3D ERLN SUPT4H1 ARL15
CYREN GLYATL1P1 FO538757.2 AP000705.8 SLC24A3 PRDX6 SPPL3 MLH3 MTFR1L RSPH14 GRAP2 ABTB1 TCTA GAS2L1 ENKUR CA2 MAX DUSP3 RHCE FGFR4 HBBP1 SNAP23 GET1 CTC-435M10.3 ILK
RHOBTB1 MED12L DAPP1 BEND2 TMEM219 ACCSL HSD17B3 AGPAT1 GNG8 SAMD14 RP11-142C4.4 RP3-370M22.8 EMC3 TAF10 CTSA AGBL5 FAM30C AP1S2 GPR55 MFAP3L GPR137 TNNC2 GIPC3 CLEC2L SVIP
CYB5R1 TAX1BP3 GPX2 LY6G5C TMEM50A THEM5 GNAZ NT5C3A BTK LIPC RP11-421K23.1 RSU1 ANKDD1B PF4V1 PYCR2 SLC7A7 PDLIM1 CHMP3 CYB5D2 ZNF271P FERMT3 HTR1D CCT6A3P GP5 TMEM40
GASK1A RNF11 ZMYND12 SMIM3 CLEC12A LSMEM1 DDX11L16 NPRL3 TUBB1 TRIM40 CTNS NEXN OR2W3 TRIM58 GABARAPL2 MOB3C AKR1B10P1 OR2B6 ITGB3 PLAAT1 PRKAR2B TMEM164 HYAL3 ARSL CYB5R3
